# SNX16

Organism: Homo sapiens
Source: miEAA, miRTarBase mature

microRNAs (22):
hsa-miR-103a-3p, hsa-miR-124-3p, hsa-miR-1277-5p, hsa-miR-140-5p, hsa-miR-15a-5p, hsa-miR-15b-5p, hsa-miR-16-5p, hsa-miR-195-5p, hsa-miR-202-5p, hsa-miR-337-3p, hsa-miR-3685, hsa-miR-384, hsa-miR-3927-5p, hsa-miR-424-5p, hsa-miR-4519, hsa-miR-4666a-3p, hsa-miR-497-5p, hsa-miR-548e-5p, hsa-miR-6838-5p, hsa-miR-7849-3p, hsa-miR-93-5p, hsa-miR-96-5p
